Organism: Gallus gallus
Source: Gene Ontology annotations
Aspect: cellular component
Evidence codes: IEA electronic annotation

Genes annotated directly (3):
- SMARCA1 (SWI/SNF related, matrix associated, actin dependent regulator of chromatin, subfamily a, member 1): part of, IEA
- CECR2 (CECR2, histone acetyl-lysine reader): part of, IEA
- SMARCA5 (SWI/SNF related, matrix associated, actin dependent regulator of chromatin, subfamily a, member 5): part of, IEA

Further genes annotated to more specific terms (10):
BAZ2A, RBBP7, RBBP4, BAZ1B, POLE3, RSF1, HMGXB4, CHRAC1, BPTF, LUZP1

GO term: ISWI-type complex
Any nuclear protein complex that contains an ATPase subunit of the imitation switch (ISWI) family. ISWI ATPases are involved in assembling chromatin and in sliding and spacing nucleosomes to regulate transcription of nuclear RNA polymerases I, II, and III and also DNA replication, recombination and repair.
Identifier: GO:0031010
Parent terms: is a SWI/SNF superfamily-type complex
Child terms with annotated genes: CHRAC (2); NURF complex (5); ACF complex (1); RSF complex (2); WICH complex (2); NoRC complex (2); CERF complex (4)
